Organism: Escherichia coli K-12
Source: Gene Ontology annotations
Aspect: biological process
Evidence codes: IBA biological aspect of ancestor; IDA direct assay; IEA electronic annotation; IGI genetic interaction; IMP mutant phenotype

Genes annotated directly (7):
- gyrA (DNA gyrase subunit A): acts upstream of or within, IMP PMID:6327603 | involved in, IEA; IBA
- gyrB (DNA gyrase subunit B): acts upstream of or within, IMP PMID:6327603 | involved in, IEA; IBA
- parC (DNA topoisomerase IV subunit A): acts upstream of or within, IDA PMID:16023670; IDA PMID:8227000 | involved in, IEA; IBA
- parE (DNA topoisomerase IV subunit B): involved in, IEA; IBA
- topA (DNA topoisomerase I): acts upstream of or within, IGI with gyrA, parC PMID:10713132 | involved in, IEA; IBA
- topB (DNA topoisomerase III): acts upstream of or within, IDA PMID:2843517; IDA PMID:8294462 | involved in, IEA; IBA
- yrdD (putative DNA topoisomerase): involved in, IEA

GO term: DNA topological change
The process in which a transformation is induced in the topological structure of a double-stranded DNA helix, resulting in a change in linking number.
Identifier: GO:0006265
Parent terms: is a DNA metabolic process; is a DNA conformation change
